# positive regulation of neuroblast proliferation

Organism: Mus musculus
Source: Gene Ontology annotations
Aspect: biological process
Evidence codes: IBA biological aspect of ancestor; IDA direct assay; IEA electronic annotation; IGI genetic interaction; IMP mutant phenotype; ISO sequence orthology

Any process that activates or increases the rate of neuroblast proliferation.

Genes annotated directly (24):
- Aspm (abnormal spindle microtubule assembly): acts upstream of or within, IGI with Ctnnb1 (positively regulates neuroblast proliferation) PMID:21937711; IMP (positively regulates neuroblast proliferation) PMID:21937711
- Bex1 (brain expressed X-linked 1): acts upstream of or within, ISO
- Ctnnb1 (catenin beta 1): acts upstream of or within, IGI with Aspm (positively regulates neuroblast proliferation) PMID:21937711 | involved in, IMP PMID:21325504
- Dct (dopachrome tautomerase): acts upstream of or within, IMP (positively regulates neuroblast proliferation) PMID:16857183 | involved in, IBA
- Disc1 (disrupted in schizophrenia 1): involved in, IMP PMID:19303846; IEA; ISO
- Dmrta2 (doublesex and mab-3 related transcription factor like family A2): acts upstream of or within, IMP (positively regulates neuroblast proliferation) PMID:23056351
- Drd2 (dopamine receptor D2): acts upstream of or within, IDA (positively regulates neuroblast proliferation) PMID:17426594
- Foxg1 (forkhead box G1): acts upstream of or within, IMP (positively regulates neuroblast proliferation) PMID:15893304
- Fzd3 (frizzled class receptor 3): involved in, IMP PMID:21325504
- Gli3 (GLI-Kruppel family member GLI3): acts upstream of or within, IMP (positively regulates neuroblast proliferation) PMID:20943929
- Hif1a (hypoxia inducible factor 1, alpha subunit): acts upstream of or within, IGI with Vegfa (positively regulates neuroblast proliferation) PMID:17215402
- Kdm1a (lysine (K)-specific demethylase 1A): involved in, IEA; ISO
- Notch1 (notch 1): involved in, ISO; IEA
- Otp (orthopedia homeobox): acts upstream of or within, IMP (positively regulates neuroblast proliferation) PMID:10557207
- Pax6 (paired box 6): acts upstream of or within, IMP (positively regulates neuroblast proliferation) PMID:18287938
- Prl2c2 (prolactin family 2, subfamily c, member 2): acts upstream of or within, IDA (positively regulates neuroblast proliferation) PMID:16876275
- Shh (sonic hedgehog signaling molecule): acts upstream of or within, IDA (positively regulates neuroblast proliferation) PMID:11748155 | involved in, ISO
- Smarcd3 (SWI/SNF related BAF chromatin remodeling complex subunit D3): involved in, IEA; ISO
- Smo (smoothened, frizzled class receptor): acts upstream of or within, IGI with Ctnna1 (positively regulates neuroblast proliferation) PMID:16543460
- Sox10 (SRY (sex determining region Y)-box 10): acts upstream of or within, IMP (positively regulates neuroblast proliferation) PMID:16857183
- Sox2 (SRY (sex determining region Y)-box 2): acts upstream of or within, IMP (positively regulates neuroblast proliferation) PMID:15240551; IMP (positively regulates neuroblast proliferation) PMID:16651659
- Vegfa (vascular endothelial growth factor A): acts upstream of or within, IGI with Hif1a (positively regulates neuroblast proliferation) PMID:17215402
- Vegfc (vascular endothelial growth factor C): acts upstream of or within, ISO
- Zfp335 (zinc finger protein 335): involved in, IMP PMID:23178126

Genes annotated directly: involved in, ISO (4):
- Cx3cl1 (C-X3-C motif chemokine ligand 1)
- Cx3cr1 (C-X3-C motif chemokine receptor 1)
- Mapk8 (mitogen-activated protein kinase 8)
- Wdr62 (WD repeat domain 62)

Identifier: GO:0002052
Synonyms: up regulation of neuroblast proliferation; up-regulation of neuroblast proliferation; upregulation of neuroblast proliferation
Parent terms: is a positive regulation of neurogenesis; is a regulation of neuroblast proliferation; is a positive regulation of neural precursor cell proliferation
Regulates: positively regulates neuroblast proliferation
